Organism: Homo sapiens
Source: miEAA, NPInter precursor

microRNAs (3):
hsa-mir-196a-2, hsa-mir-29c, hsa-mir-98

microRNA set: RASSF8
